Gene list: GOMF_ALCOHOL_BINDING
Species: Homo sapiens
Database: MSigDB 2026.2.Hs, GO molecular function
Description: alcohol binding
Exact source: GO:0043178

Members (88):
ABCA1, ABCG1, ADAP1, ADAP2, ADH4, ADH7, ANXA6, APOA1, APOA2, APOC3, APOD, APOF, ASTN2, CAV1, CD81, CDIPT, CETP, CYP27C1, CYP2W1, CYTH2, ERLIN1, FABP1, GLE1, GPR155, GRAMD1A,
GRAMD1B, GRAMD1C, ITPR1, ITPR2, ITPR3, LRAT, MINAR2, MTOR, NFE2L1, NINJ2, NPC1, NPC1L1, NPC2, NR1H3, OSBP2, OSBPL10, OSBPL1A, OSBPL2, OSBPL3, OSBPL5, OSBPL6, OSBPL7, OSBPL8, PIKFYVE, PLCL2,
PMP2, PRKCE, PROM2, PTCH1, RBP1, RBP2, RBP3, RBP4, RPH3A, SCARB2, SCP2, SIDT1, SLC38A9, SMO, SOAT1, SOAT2, STAR, STARD3, STARD3NL, STARD4, STARD5, STING1, SULT2B1, SYP, SYT2,
TMEM97, TPK1, TRPC1, TRPC3, TRPC4, TRPC5, TRPC6, TRPC7, TSPO, TSPO2, VDAC1, VDAC2, XPR1
